SLC4A10 (Homo sapiens): relations recorded in MSigDB transcription factor motif sets

SLC4A10 has its expression controlled by CEBPD; FOXF2; FOXM1; IL10; IRF7; MAZ; NF1; PAX4; SREBF1; TCF3; TGIF1; ZEB1; ZIC2.